FMN adenylyltransferase activity
Arabidopsis thaliana, Gene Ontology annotations

Catalysis of the reaction: ATP + FMN = diphosphate + FAD.

Identifier: GO:0003919
Synonyms: ATP:FMN adenylyltransferase activity
Parent terms: is a adenylyltransferase activity
Aspect: molecular function
Evidence codes: IBA biological aspect of ancestor; IDA direct assay; IEA electronic annotation

Genes annotated directly (4):
- AT5G03430 (phosphoadenosine phosphosulfate (PAPS) reductase family protein): enables, IDA PMID:36273586; IEA; IBA
- AT5G08340 (Nucleotidylyl transferase superfamily protein): enables, IDA PMID:18713732; IEA; IBA
- AT5G23330 (Nucleotidylyl transferase superfamily protein): enables, IDA PMID:18713732; IEA; IBA
- FMN/FHY (riboflavin kinase/FMN hydrolase): enables, IDA PMID:16183635
